# anaplastic astrocytoma

Organism: Mus musculus
Source: Alliance of Genome Resources disease annotations
Evidence codes: IEA electronic annotation

A malignant astrocytoma that is characterized by cells with regular, round to oval nuclei.

Associated genes (2):
- Kras (Kras proto-oncogene, GTPase): marker via orthology, IEA based on KRAS (Hsa)
- Pole (polymerase (DNA directed), epsilon): implicated via orthology, IEA based on POL2 (Sce)

Identifier: DOID:3078
Synonyms: anaplastic astrocytomas; grade III astrocytic tumor; grade III astrocytoma; grade III astrocytomas
Parent terms: is a malignant astrocytoma
